Organism: Homo sapiens
Source: DSigDB
Evidence: PubChem bioassay activity

Targets (2):
- ATAD5 (ATPase family AAA domain containing 5): Potency 7.0509 uM
- TDP1 (tyrosyl-DNA phosphodiesterase 1): Potency 15.8489 uM

Compound: PDGF Receptor Tyrosine Kinase Inhibitor I
